GOBP_DEFENSE_RESPONSE_TO_VIRUS
Mus musculus, MSigDB 2026.2.Mm, GO biological process

defense response to virus

Exact source: GO:0051607

Members (329):
Dtx3l, Ticam1, Irf5, Trim25, Mmp12, Htra1, Ifng, Nlrp4e, Ifnl2, Nlrp4a, Ddx41, Ifngr2, Nlrp6, Cul5, Irgm2, Oas2, Epg5, Map3k14, Hyal2, Selenok, Rigi, Nfkbiz, Ifna13, Ifna14, Apobec1,
Dhx16, Adar, Tlr8, Rnf26rt, Nlrp9b, Atg7, Pycard, Zc3hav1, Ptprc, Prkra, Ifit1, Gpr146, Tlr7, Cgas, Cxcl10, Ifnar1, Ccl5, Elmod2, Uap1, Armc5, Ppara, Ncbp1, Isg15, Rnase6, Usp44,
Nlrc5, Phb1, Trim5, Rb1cc1, Traf3ip2, Oas1h, Oprk1, Arih2, Ifit2, Atg14, Kcnj8, Trim30a, Atg16l1, Ifitm1, Zmpste24, Dicer1, Rnf7, Ufl1, Zmynd11, Ube2w, Ifi207, Trim12c, Garin5a, Dtx4, Ddit4,
Bcl2l1, Gm13276, Zbp1, Card9, Plscr1, Rtp4, Apobec3, Il12rb1, Gpr108, Ifih1, Ifit1bl1, Ptpn22, Gbp4, Pbld1, Exosc5, Ifna1, Ifitm2, Nlrp1b, Senp7, Ifna6, Il12b, Cul1, Casp1, Trim28, Trim7,
Eif2ak4, Usp7, Oasl2, Ifi44l, Smurf1, Atg5, Traf3, Ifit3b, F2rl1, Usp20, Gbp2, Ifna15, Trim10, Atad3a, Cnot7, Traf3ip3, Nt5c2, Sftpd, Ifna11, Trim44, Dhx35, Trim27, Tspan32, Ifna4, Rab2b,
Itch, Abcc9, Phb2, Ddx56, Aicda, Ifna7, Oas1a, Ndufaf4, Il33, Dhx9, Il23r, Sin3a, Il27, Rnf135, Ncr1, Mlkl, Trim52, Ifngr1, Trim65, Ubl7, Zdhhc1, Pcbp2, Trim30d, Trim56, Pla2g10,
Atg12, Cxcl9, Ilrun, Usp18, Trim15, Tbk1, Pmaip1, Rnf26, Samhd1, Ifnl3, Trim8, Ppm1b, Trim38, Ifnk, Traf3ip1, Akap1, Irf7, Hsp90aa1, Myd88, Sting1, Ifitm3, Irf3, Usp29, Ifnab, Prf1,
Irgm1, Ifna12, Oas1d, Trim31, Ttc4, Lsm14a, Skp2, Rsad2, Ifna2, Cd86, Gbp7, Gm13275, Gm13271, Nmb, Isg20, Tlr3, Bnip3l, Bnip3, Kat2a, Rnf185, Setd2, Herc6, Ifitm6, Syk, Smarca5,
Foxp3, Ifna16, Rela, Irf2, Parp9, Nlrp1a, Serinc5, H2-Q7, Nmbr, Otud4, Ifne, Znfx1, Il15, Nlrp4b, Trim80, Irf1, Trim14, Dhx58, Chuk, Trim6, Eif2ak2, Oas1c, Fgl2, Ifnar2, Cd207,
Chmp3, Usp27x, Stat2, Trim59, Trim35, Trim21, Trim26, Bst2, Tarbp2, Vapb, Ticam2, Tagap, Morc3, Nck1, Agbl5, Il6, Ifnb1, Trim62, Il4, Cd37, Exosc4, Aim2, Zcchc3, Usp17le, Ube2f,
Gpam, Nlrp3, Dus2, Ifit3, Ifnlr1, Nlrp4c, Dhx15, Hcfc2, Tlr9, Traf6, Stat1, Ifna9, Ripk3, G3bp1, Il23a, Tnf, Slfn8, Mid2, Nt5c3, Hdac6, Zdhhc11, Marchf2, Usp38, Lyst, Ifitm7,
Ercc6, Ddx60, Nlrp4f, Oas1f, Oas1e, Agbl4, Treml4, Cd8a, Tmem120a, Mul1, Pde12, Myo1f, C1qbp, Trim32, Ncbp3, Tomm70a, Trim30c, Trim13, Oasl1, Duox1, Cr2, Serinc3, Cxadr, Igtp, Trim11,
Mov10, Bcl2, Rnasel, Spn, Rnf216, Shfl, Unc13d, Ifna5, Gbp5, Mbl2, Pqbp1, Trim41, Il1b, Slfn9, Ube2n, Spon2, Acod1, Fadd, Oas3, Mavs, Clpb, Cd40, Zc3h12a, Pbld2, Itgax,
Trex1, Bpifa1, Pml, Gm13283
